Gene list: HP_NARROW_FOREHEAD
Species: Homo sapiens
Database: MSigDB 2026.2.Hs, Human Phenotype Ontology
Description: Narrow forehead. Width of the forehead or distance between the frontotemporales is more than two standard deviations below the mean (objective); or apparently narrow intertemporal region (subjective). [PMID:19125436]
Exact source: HP:0000341

Members (217):
AP4E1, DHCR7, COL18A1, CTU2, SLC6A1, CDC42, HNRNPK, MDGA2, MEIS2, CTCF, JKAMP, KAT6A, SC5D, CRELD1, EPG5, RAB3GAP1, KDM2B, MAPK1, VPS53, LZTR1, GET4, PPP1CB, NUP107, SIM1, KIF26A,
GPAA1, AFF4, GOLGA2, MTSS2, ELFN1, SNORD115-1, NEXMIF, AP4M1, SLC12A6, SLC25A46, TRMT10A, ERF, XPO1, MYO18B, AMER1, MN1, SUOX, CLP1, PIGY, EBF3, FLNA, AXIN1, CACNA2D1, TRAPPC9, CDH11,
SON, MSL2, FREM1, WDR26, ELN, AHDC1, IFT140, ESAM, PIGU, TBCK, SLC6A11, SERPINH1, RYR1, MKRN3, FRA10AC1, SMG9, GTPBP1, MLXIPL, WSB2, ZIC2, TCF4, IKZF2, ATP6AP2, LIG4, PIGT,
KATNB1, HS2ST1, RELN, COG7, CCDC47, WDR35, KDM4B, WBP4, ZFX, H3-3A, DHCR24, CAMK2G, KRAS, CARS1, SOX6, NSD1, GTPBP2, NIPBL, RNF13, GTF3C3, SMARCD1, LRRC7, AP4B1, LETM1, DDX11,
DPH5, MEG3, PWRN1, SHOC2, ZNHIT3, SLC12A2, TMCO1, AFG2B, KCNK9, BCL11A, KCNK4, SMC3, PIGB, DLK1, FRMD4A, MAP2K2, ASPM, NUP133, LAGE3, MAP2K1, NAA10, TBC1D24, CDKL5, TUBGCP2, NRCAM,
REL, PUF60, PSPH, BMP2, SNORD116-1, SMPD4, POGZ, LGI4, BICRA, MED13L, PPP2R3C, DNM1, PPP1R15B, SLC16A2, NAA20, HS6ST2, PURA, HIVEP2, AP4S1, SPOP, UNC13A, FAT4, PWAR1, ABL1, ZNF148,
MYOD1, NDE1, PIGN, PPP1R21, H4C9, TSPEAR, MAPKAPK5, PPP2R5D, ATN1, DOCK7, GPT2, CNTNAP2, ATRX, DCHS1, RARS2, MADD, MAD1L1, GNPTAB, USP9X, FRYL, ERI1, NOTCH3, RNU4-2, CCDC88A, TBCD,
RBBP8, PRKAR1B, FGFR1, SNRPN, WWOX, NBN, PUM1, QARS1, NUP188, TNPO2, MED16, PLAA, SPEN, FUT8, RTL1, GNB2, PLCB4, DDX6, SPTBN1, NF1, PYCR2, RBSN, SMC1A, BRAF, TRAPPC4,
BORCS8, OSGEP, UGP2, IER3IP1, ASXL1, SPRED2, AMPD2, NPAP1, MAGEL2, DTYMK, SETBP1, DYRK1A, CAMK2B, HERC2, LMNB1, ADAM22, NBAS
